negative regulation of metanephric S-shaped body morphogenesis
Mus musculus, Gene Ontology annotations

Any process that stops, prevents, or reduces the frequency, rate or extent of metanephric S-shaped body morphogenesis.

Identifier: GO:2000005
Parent terms: is a negative regulation of developmental process; is a regulation of metanephric S-shaped body morphogenesis
Regulates: negatively regulates metanephric S-shaped body morphogenesis
Aspect: biological process
Evidence codes: IEA electronic annotation; ISO sequence orthology; ISS sequence or structural similarity

Genes annotated directly (1):
- Bmp4 (bone morphogenetic protein 4): involved in, ISS; IEA; ISO
